Organism: Homo sapiens
Source: Harmonizome dataset GO Biological Process Annotations 2023
Set type: biological process
Association: gene-biological process associations from curated gene annotations
Measurement: association by literature curation

Genes (10):
GCC2 DAG1 CLASP1 MBD1 CAMSAP3 BICD1 PEX14 CLASP2 BCCIP BICD2

Gene set: microtubule anchoring
Any process in which a microtubule is maintained in a specific location in a cell. (Gene Ontology, GO_0034453)
Link: http://amigo.geneontology.org/amigo/term/GO_0034453
